ZNF619 (zinc finger protein 619)
Homo sapiens, ChEA3, Enrichr query co-occurrence library

Content: the 300 genes that most often appear with the factor in gene lists submitted for enrichment analysis

Co-occurring genes (298):
EGR1, LRIG1, AURKB, NCOA3, PDPK1, BHLHE40, PIGU, MELTF, DDR2, DPYSL2, FANCA, CHD6, SRCAP, ZNF621, PRKCSH, PXDN, LCOR, PLPPR3, PTP4A3, HOOK1, ZNF678, SAMHD1, FZD9, POLR1G, RBM43,
ZNF107, SYNE3, TXNIP, SYNE2, FGFR1, POPDC1, AHNAK, ASXL2, CADPS2, FEM1C, EFNA2, SMIM29, PDPR, INSL6, NFIA, HOOK2, MAP3K13, CTDSP2, POLR1B, FAM13A, DTX3L, BLTP1, DLEC1, DENND1B, BRCA1,
KLHL24, CEP97, ZNF572, BARD1, AFF1, XRN1, SLFN5, PXK, DHX8, ATM, MLF2, BBX, ABCB1, BAZ2B, PKN1, DDX60, TCF12, ZBTB38, ZNF772, IKZF2, CLSPN, CHEK2, TGFBR3, WNK1, HFE,
PARP14, ZNF573, ZNF470, SERINC5, SKP2, ZNF528, TNFRSF10A, SGK3, CDKN2AIP, KMT2C, KLF6, NFKBIZ, HHAT, ZNF292, XRCC2, NLRC5, ZNF43, CYP21A2, PKIB, LPP, ZNF562, ZNF615, ZNF629, ZNF493, ZKSCAN1,
NIBAN1, MRPL36, ZFP62, INTS2, PIK3R1, TRPS1, LNPEP, ZNF441, PDP2, MRTFA, SMG1, GPRC5B, PSD3, ATRX, DDIT3, GNPDA1, IRF1, AMIGO2, DUSP5, ZNF641, ZNF786, SLC30A6, EPRS1, GPD2, RIGI,
ZFHX3, RAPGEF6, MYO10, TCF7L2, ZNF501, ZNF589, CBFA2T2, PAQR8, COLEC11, MACF1, ITPR2, PPP1R3B, HMOX1, XK, FADS1, FOS, JMY, IL6ST, SALL2, SNX29, ZNF737, ARHGAP42, ZNF620, ADM, NFAT5,
IRS2, AHR, IFIT3, CREBRF, DHX15, SERPINB8, LRIG2, ID3, MITF, BIRC3, MYO5C, FGD4, ERCC4, FKBP5, SETBP1, MMS22L, ZKSCAN8, ZNF445, CARD8, SP100, HMCN1, ASPM, KNL1, RALGAPA2, TRIM59,
JUN, CLOCK, STEAP2, REST, PAIP2B, TLR3, MMP25, REV3L, DDIT4, KAT2B, TP53, KMT2A, PHF3, CFLAR, MDM4, FMN1, VSIG2, ZNF691, FAT1, TRANK1, LATS1, TNS3, ZFP36L2, APC, PMAIP1,
SORBS1, OAS1, ZNF148, CYBRD1, SLC7A11, DENND4C, CREB5, MTUS1, UTRN, ARID5B, BPTF, LGALS3BP, ZSCAN12, KBTBD7, LRATD2, APOL6, RNF168, ZNF480, ZNF79, ZNF594, ZBED8, GDF15, DNPEP, ZBTB37, CDCA7,
KCNMB3, APOLD1, POGLUT3, PRDM1, CITED2, TCP11L2, ZKSCAN3, SPATA13, MRTFB, HEG1, DDX60L, BTN3A1, ZNF181, ZNF354C, CD55, P2RX7, BBS10, OLFML2A, PRNP, SMAD9, GBP2, HIP1, NLRP6, RASSF8, PCDHGA5,
NCOA7, TNFAIP3, PGF, ARID2, CEP192, ADRB2, SMARCA2, ZNF701, ZNF347, CREB3L2, GADD45B, NCOA2, IFT70B, USP53, CXCL10, ZHX2, SATB1, BLTP3A, HELLS, ZNF33A, ZNF708, ZNF717, NUAK2, NPPC, TTBK2,
PTPRJ, DPY19L4, CASP8AP2, ZMYM1, DMTF1, HTATIP2, UEVLD, WEE1, SASH1, ADAM19, OSER1, PDE4D, SMAD5, PPARA, RFX3, KIAA1958, ZNF253, ZNF138, ZNF518A, ZNF37A, TMT1A, LFNG, PPP1R15A
